HS934T
Homo sapiens, Harmonizome dataset CCLE Cell Line Gene Mutation Profiles

disease: malignant melanoma (Cell Line Ontology, CLO_0004238)

Set type: cell line
Association: gene-cell line associations by mutation of gene in cell line
Measurement: gene mutation by hybrid capture sequencing

Genes (77):
- AAK1 (AP2 associated kinase 1)
- ADAM28 (ADAM metallopeptidase domain 28)
- ADAM29 (ADAM metallopeptidase domain 29)
- ADAMTS2 (ADAM metallopeptidase with thrombospondin type 1 motif 2)
- ADGRG4 (adhesion G protein-coupled receptor G4)
- AKAP12 (A-kinase anchoring protein 12)
- ALPK2 (alpha kinase 2)
- BMP2K (BMP2 inducible kinase)
- BTG1 (BTG anti-proliferation factor 1)
- CACNB2 (calcium voltage-gated channel auxiliary subunit beta 2)
- CDK11B (cyclin dependent kinase 11B)
- CDK18 (cyclin dependent kinase 18)
- CHD1 (chromodomain helicase DNA binding protein 1)
- CLTCL1 (clathrin heavy chain like 1)
- COQ8A (coenzyme Q8A)
- CREB3L2 (cAMP responsive element binding protein 3 like 2)
- CTBP2 (C-terminal binding protein 2)
- DYRK1A (dual specificity tyrosine phosphorylation regulated kinase 1A)
- EDN1 (endothelin 1)
- EIF4E (eukaryotic translation initiation factor 4E)
- EPHA6 (EPH receptor A6)
- ETV1 (ETS variant transcription factor 1)
- FBN2 (fibrillin 2)
- FLI1 (Fli-1 proto-oncogene, ETS transcription factor)
- FN1 (fibronectin 1)
- GLYATL2 (glycine-N-acyltransferase like 2)
- GRIA3 (glutamate ionotropic receptor AMPA type subunit 3)
- GUCY2C (guanylate cyclase 2C)
- HERC2 (HECT and RLD domain containing E3 ubiquitin protein ligase 2)
- HIF1A (hypoxia inducible factor 1 subunit alpha)
- HNF1A (HNF1 homeobox A)
- ILK (integrin linked kinase)
- ITPR2 (inositol 1,4,5-trisphosphate receptor type 2)
- KLK7 (kallikrein related peptidase 7)
- LNX2 (ligand of numb-protein X 2)
- MAML3 (mastermind like transcriptional coactivator 3)
- MAP3K1 (mitogen-activated protein kinase kinase kinase 1)
- MAP3K14 (mitogen-activated protein kinase kinase kinase 14)
- MAPKAPK3 (MAPK activated protein kinase 3)
- MCM3AP-AS1 (MCM3AP antisense RNA 1)
- MLLT6 (MLLT6, PHD finger containing)
- MMP1 (matrix metallopeptidase 1)
- MSH3 (mutS homolog 3)
- MSH5 (mutS homolog 5)
- NCAM1 (neural cell adhesion molecule 1)
- NEK3 (NIMA related kinase 3)
- NFIA (nuclear factor I A)
- NFKBIA (NFKB inhibitor alpha)
- NR1H2 (nuclear receptor subfamily 1 group H member 2)
- NTRK3 (neurotrophic receptor tyrosine kinase 3)
- PAX3 (paired box 3)
- PAX5 (paired box 5)
- PGR (progesterone receptor)
- PIK3C2G (phosphatidylinositol-4-phosphate 3-kinase catalytic subunit type 2 gamma)
- PKHD1 (PKHD1 ciliary IPT domain containing fibrocystin/polyductin)
- PMS1 (PMS1 homolog 1, mismatch repair system component)
- PRKCA (protein kinase C alpha)
- PRKD3 (protein kinase D3)
- PRKDC (protein kinase, DNA-activated, catalytic subunit)
- RASGRF1 (Ras protein specific guanine nucleotide releasing factor 1)
- RBBP8 (RB binding protein 8, endonuclease)
- RECQL4 (RecQ like helicase 4)
- SMURF2 (SMAD specific E3 ubiquitin protein ligase 2)
- STK31 (serine/threonine kinase 31)
- TAL1 (TAL bHLH transcription factor 1, erythroid differentiation factor)
- TCERG1L (transcription elongation regulator 1 like)
- TCF21 (transcription factor 21)
- TEC (tec protein tyrosine kinase)
- TEK (TEK receptor tyrosine kinase)
- TIE1 (tyrosine kinase with immunoglobulin like and EGF like domains 1)
- TLK1 (tousled like kinase 1)
- TMEM123 (transmembrane protein 123)
- TP53 (tumor protein p53)
- TP63 (tumor protein p63)
- TTN (titin)
- UBE3B (ubiquitin protein ligase E3B)
- VEGFC (vascular endothelial growth factor C)
